positive regulation of histone H3-K4 methylation (GO:0051571)
Homo sapiens, miEAA, GO Annotations indirect mature

microRNAs (380):
hsa-let-7b-5p, hsa-let-7c-5p, hsa-miR-101-3p, hsa-miR-103a-3p, hsa-miR-106a-5p, hsa-miR-106b-5p, hsa-miR-107, hsa-miR-10a-5p, hsa-miR-10b-5p, hsa-miR-1180-3p, hsa-miR-1226-3p, hsa-miR-1226-5p, hsa-miR-1228-5p, hsa-miR-122b-5p, hsa-miR-124-3p, hsa-miR-1256, hsa-miR-125a-3p, hsa-miR-125a-5p, hsa-miR-125b-5p, hsa-miR-1260a, hsa-miR-1260b, hsa-miR-127-5p, hsa-miR-1272, hsa-miR-1273h-5p, hsa-miR-1287-3p,
hsa-miR-129-5p, hsa-miR-1296-5p, hsa-miR-1297, hsa-miR-1301-3p, hsa-miR-1303, hsa-miR-130a-3p, hsa-miR-130b-3p, hsa-miR-130b-5p, hsa-miR-1322, hsa-miR-141-3p, hsa-miR-141-5p, hsa-miR-142-3p, hsa-miR-144-3p, hsa-miR-144-5p, hsa-miR-145-5p, hsa-miR-1468-3p, hsa-miR-146a-5p, hsa-miR-148a-3p, hsa-miR-149-3p, hsa-miR-149-5p, hsa-miR-150-3p, hsa-miR-150-5p, hsa-miR-154-3p, hsa-miR-154-5p, hsa-miR-155-5p,
hsa-miR-15a-5p, hsa-miR-15b-5p, hsa-miR-16-5p, hsa-miR-17-5p, hsa-miR-181a-5p, hsa-miR-182-5p, hsa-miR-183-3p, hsa-miR-183-5p, hsa-miR-186-5p, hsa-miR-188-3p, hsa-miR-18a-5p, hsa-miR-192-3p, hsa-miR-192-5p, hsa-miR-193b-3p, hsa-miR-193b-5p, hsa-miR-195-5p, hsa-miR-196a-3p, hsa-miR-197-3p, hsa-miR-199a-5p, hsa-miR-19a-3p, hsa-miR-19b-3p, hsa-miR-200a-3p, hsa-miR-200a-5p, hsa-miR-203a-3p, hsa-miR-204-5p,
hsa-miR-205-5p, hsa-miR-20a-5p, hsa-miR-20b-5p, hsa-miR-21-5p, hsa-miR-211-3p, hsa-miR-211-5p, hsa-miR-2113, hsa-miR-212-3p, hsa-miR-214-3p, hsa-miR-215-5p, hsa-miR-218-5p, hsa-miR-221-3p, hsa-miR-221-5p, hsa-miR-222-3p, hsa-miR-224-5p, hsa-miR-23a-3p, hsa-miR-23b-3p, hsa-miR-24-3p, hsa-miR-26a-5p, hsa-miR-26b-5p, hsa-miR-27a-3p, hsa-miR-27b-3p, hsa-miR-301a-3p, hsa-miR-301b-3p, hsa-miR-302a-5p,
hsa-miR-30a-5p, hsa-miR-30b-3p, hsa-miR-30c-5p, hsa-miR-31-5p, hsa-miR-3128, hsa-miR-3144-3p, hsa-miR-3153, hsa-miR-3154, hsa-miR-3156-3p, hsa-miR-3162-3p, hsa-miR-3174, hsa-miR-3179, hsa-miR-3183, hsa-miR-3187-3p, hsa-miR-3189-5p, hsa-miR-3200-5p, hsa-miR-320a-3p, hsa-miR-324-3p, hsa-miR-331-3p, hsa-miR-335-5p, hsa-miR-34a-3p, hsa-miR-34a-5p, hsa-miR-34b-5p, hsa-miR-34c-3p, hsa-miR-34c-5p,
hsa-miR-3606-3p, hsa-miR-3606-5p, hsa-miR-3616-3p, hsa-miR-3616-5p, hsa-miR-3619-3p, hsa-miR-3620-3p, hsa-miR-365a-3p, hsa-miR-365b-3p, hsa-miR-3661, hsa-miR-3666, hsa-miR-3685, hsa-miR-3688-5p, hsa-miR-3689a-3p, hsa-miR-3689b-3p, hsa-miR-3689c, hsa-miR-370-3p, hsa-miR-371b-5p, hsa-miR-373-5p, hsa-miR-375-3p, hsa-miR-384, hsa-miR-3928-5p, hsa-miR-3973, hsa-miR-3974, hsa-miR-411-5p, hsa-miR-421,
hsa-miR-424-5p, hsa-miR-4255, hsa-miR-4270, hsa-miR-4271, hsa-miR-4282, hsa-miR-4287, hsa-miR-4295, hsa-miR-4301, hsa-miR-4311, hsa-miR-432-5p, hsa-miR-4433b-3p, hsa-miR-4435, hsa-miR-4441, hsa-miR-4465, hsa-miR-4474-3p, hsa-miR-4480, hsa-miR-449a, hsa-miR-449b-3p, hsa-miR-449b-5p, hsa-miR-452-5p, hsa-miR-4524a-3p, hsa-miR-4524b-3p, hsa-miR-4528, hsa-miR-4539, hsa-miR-454-3p,
hsa-miR-4662a-5p, hsa-miR-4664-3p, hsa-miR-4668-5p, hsa-miR-4688, hsa-miR-4691-5p, hsa-miR-4694-3p, hsa-miR-4700-3p, hsa-miR-4701-5p, hsa-miR-4705, hsa-miR-4706, hsa-miR-4721, hsa-miR-4722-3p, hsa-miR-4723-3p, hsa-miR-4726-3p, hsa-miR-4728-5p, hsa-miR-4731-5p, hsa-miR-4742-3p, hsa-miR-4749-5p, hsa-miR-4753-3p, hsa-miR-4754, hsa-miR-4755-5p, hsa-miR-4756-3p, hsa-miR-4758-3p, hsa-miR-4761-3p, hsa-miR-4762-3p,
hsa-miR-4765, hsa-miR-4768-3p, hsa-miR-4776-5p, hsa-miR-4781-5p, hsa-miR-4783-5p, hsa-miR-4789-5p, hsa-miR-4795-5p, hsa-miR-4799-5p, hsa-miR-483-3p, hsa-miR-483-5p, hsa-miR-484, hsa-miR-485-3p, hsa-miR-486-3p, hsa-miR-487a-3p, hsa-miR-497-5p, hsa-miR-498-5p, hsa-miR-5006-3p, hsa-miR-5010-3p, hsa-miR-506-5p, hsa-miR-5088-3p, hsa-miR-5093, hsa-miR-512-5p, hsa-miR-513a-3p, hsa-miR-513a-5p, hsa-miR-513c-3p,
hsa-miR-5193, hsa-miR-519a-3p, hsa-miR-519b-3p, hsa-miR-519c-3p, hsa-miR-519d-3p, hsa-miR-520g-3p, hsa-miR-520h, hsa-miR-521, hsa-miR-526b-3p, hsa-miR-526b-5p, hsa-miR-532-3p, hsa-miR-539-3p, hsa-miR-541-3p, hsa-miR-541-5p, hsa-miR-548a-3p, hsa-miR-548ac, hsa-miR-548ae-3p, hsa-miR-548ah-3p, hsa-miR-548aj-3p, hsa-miR-548aj-5p, hsa-miR-548am-3p, hsa-miR-548aq-3p, hsa-miR-548ar-3p, hsa-miR-548au-3p, hsa-miR-548av-3p,
hsa-miR-548aw, hsa-miR-548az-3p, hsa-miR-548az-5p, hsa-miR-548bb-3p, hsa-miR-548c-3p, hsa-miR-548d-3p, hsa-miR-548e-3p, hsa-miR-548f-3p, hsa-miR-548f-5p, hsa-miR-548g-3p, hsa-miR-548g-5p, hsa-miR-548h-3p, hsa-miR-548j-3p, hsa-miR-548l, hsa-miR-548s, hsa-miR-548t-5p, hsa-miR-548x-3p, hsa-miR-548x-5p, hsa-miR-548z, hsa-miR-551b-5p, hsa-miR-555, hsa-miR-5571-3p, hsa-miR-5582-3p, hsa-miR-5584-5p, hsa-miR-5585-3p,
hsa-miR-5586-3p, hsa-miR-5589-5p, hsa-miR-5681a, hsa-miR-5683, hsa-miR-5699-5p, hsa-miR-5701, hsa-miR-5702, hsa-miR-573, hsa-miR-574-3p, hsa-miR-574-5p, hsa-miR-588, hsa-miR-590-5p, hsa-miR-607, hsa-miR-6072, hsa-miR-6079, hsa-miR-615-3p, hsa-miR-616-3p, hsa-miR-616-5p, hsa-miR-623, hsa-miR-624-3p, hsa-miR-627-5p, hsa-miR-631, hsa-miR-6500-3p, hsa-miR-6508-5p, hsa-miR-651-3p,
hsa-miR-654-5p, hsa-miR-660-3p, hsa-miR-670-3p, hsa-miR-671-5p, hsa-miR-6715a-3p, hsa-miR-6715b-3p, hsa-miR-6727-3p, hsa-miR-6731-3p, hsa-miR-6731-5p, hsa-miR-6732-5p, hsa-miR-6733-5p, hsa-miR-6734-5p, hsa-miR-6739-5p, hsa-miR-6743-5p, hsa-miR-6752-3p, hsa-miR-6754-5p, hsa-miR-6756-5p, hsa-miR-6757-3p, hsa-miR-6766-5p, hsa-miR-6769b-3p, hsa-miR-6777-5p, hsa-miR-6779-5p, hsa-miR-6780a-5p, hsa-miR-6785-5p, hsa-miR-6792-3p,
hsa-miR-6799-5p, hsa-miR-6802-3p, hsa-miR-6804-5p, hsa-miR-6806-3p, hsa-miR-6817-3p, hsa-miR-6820-5p, hsa-miR-6825-5p, hsa-miR-6828-5p, hsa-miR-6832-5p, hsa-miR-6834-5p, hsa-miR-6835-5p, hsa-miR-6838-5p, hsa-miR-6865-3p, hsa-miR-6867-5p, hsa-miR-6870-3p, hsa-miR-6871-5p, hsa-miR-6872-3p, hsa-miR-6873-3p, hsa-miR-6881-5p, hsa-miR-6883-5p, hsa-miR-6889-5p, hsa-miR-6891-3p, hsa-miR-7106-3p, hsa-miR-7106-5p, hsa-miR-7108-5p,
hsa-miR-7110-3p, hsa-miR-7111-3p, hsa-miR-744-5p, hsa-miR-766-5p, hsa-miR-7849-3p, hsa-miR-7850-5p, hsa-miR-7855-5p, hsa-miR-7975, hsa-miR-8062, hsa-miR-8067, hsa-miR-8073, hsa-miR-8076, hsa-miR-8081, hsa-miR-8085, hsa-miR-875-5p, hsa-miR-877-3p, hsa-miR-885-3p, hsa-miR-885-5p, hsa-miR-888-5p, hsa-miR-891a-3p, hsa-miR-921, hsa-miR-924, hsa-miR-92a-3p, hsa-miR-92b-5p, hsa-miR-93-3p,
hsa-miR-93-5p, hsa-miR-933, hsa-miR-937-5p, hsa-miR-9500, hsa-miR-99b-3p
